Organism: Homo sapiens
Source: Enrichr library Virus-Host PPI P-HIPSTer 2020
Set type: human proteins that interact, or are predicted to interact, with a virus or viral protein
Resource: http://phipster.org/

Genes (45):
- ABL1 (ABL proto-oncogene 1, non-receptor tyrosine kinase)
- APP (amyloid beta precursor protein)
- ATM (ATM serine/threonine kinase)
- BAG3 (BAG cochaperone 3)
- BRCA1 (BRCA1 DNA repair associated)
- CBX5 (chromobox 5)
- CD8A (CD8 subunit alpha)
- CDK2 (cyclin dependent kinase 2)
- CSNK2A1 (casein kinase 2 alpha 1)
- CTNNB1 (catenin beta 1)
- CUL1 (cullin 1)
- ELAVL1 (ELAV like RNA binding protein 1)
- EP300 (EP300 lysine acetyltransferase)
- ESR1 (estrogen receptor 1)
- EZR (ezrin)
- F2 (coagulation factor II, thrombin)
- FN1 (fibronectin 1)
- GRB2 (growth factor receptor bound protein 2)
- HSP90AA1 (heat shock protein 90 alpha family class A member 1)
- HSP90AB1 (heat shock protein 90 alpha family class B member 1)
- LILRB1 (leukocyte immunoglobulin like receptor B1)
- MSN (moesin)
- NPM1 (nucleophosmin 1)
- PKM (pyruvate kinase M1/2)
- SFN (stratifin)
- SQSTM1 (sequestosome 1)
- SRC (SRC proto-oncogene, non-receptor tyrosine kinase)
- STAT1 (signal transducer and activator of transcription 1)
- STAT3 (signal transducer and activator of transcription 3)
- SUMO2 (small ubiquitin like modifier 2)
- TAP2 (transporter 2, ATP binding cassette subfamily B member)
- TARS1 (threonyl-tRNA synthetase 1)
- TERF1 (telomeric repeat binding factor 1)
- TERF2 (telomeric repeat binding factor 2)
- TP53 (tumor protein p53)
- TRAF2 (TNF receptor associated factor 2)
- TRIB3 (tribbles pseudokinase 3)
- VCAM1 (vascular cell adhesion molecule 1)
- VCP (valosin containing protein)
- YWHAB (tyrosine 3-monooxygenase/tryptophan 5-monooxygenase activation protein beta)
- YWHAE (tyrosine 3-monooxygenase/tryptophan 5-monooxygenase activation protein epsilon)
- YWHAG (tyrosine 3-monooxygenase/tryptophan 5-monooxygenase activation protein gamma)
- YWHAH (tyrosine 3-monooxygenase/tryptophan 5-monooxygenase activation protein eta)
- YWHAQ (tyrosine 3-monooxygenase/tryptophan 5-monooxygenase activation protein theta)
- YWHAZ (tyrosine 3-monooxygenase/tryptophan 5-monooxygenase activation protein zeta)

Gene list: Norovirus Hu/GII-4/CGMH25/2010/TW full_polyprotein 1..1699
